GO term: transcription regulator activator activity
Species: Gallus gallus
Database: Gene Ontology annotations
Description: A molecular function regulator that increases the activity of a transcription regulator via direct binding and/or post-translational modification.
Identifier: GO:0140537
Parent terms: is a molecular function activator activity
Aspect: molecular function
Evidence codes: IEA electronic annotation; ISS sequence or structural similarity

Genes annotated directly (1):
- JMJD6 (arginine demethylase and lysine hydroxylase): enables, IEA; ISS

Genes annotated directly: enables, IEA (6):
- HIF1A (hypoxia inducible factor 1 alpha subunit)
- SAV1 (salvador family WW domain containing protein 1)
- BICRA (glioma tumor suppressor candidate region gene 1)
- MBTPS2 (membrane bound transcription factor peptidase, site 2)
- NOTCH1 (notch 1)
- WHSC1L1 (Wolf-Hirschhorn syndrome candidate 1-like 1)
